sterol 14-demethylase activity
Schizosaccharomyces pombe, Gene Ontology annotations

Catalysis of the reaction: a 14alpha-methyl steroid + 3 O2 + 3 reduced [NADPH-hemoprotein reductase] = a delta14 steroid + formate + 4 H+ + 4 H2O + 3 oxidized [NADPH-hemoprotein reductase].

Identifier: GO:0008398
Parent terms: is a oxidoreductase activity, acting on paired donors, with incorporation or reduction of molecular oxygen, reduced flavin or flavoprotein as one donor, and incorporation of one atom of oxygen; is a demethylase activity
Aspect: molecular function
Evidence codes: IEA electronic annotation; ISS sequence or structural similarity

Genes annotated directly (1):
- erg11 (sterol 14-demethylase): enables, IEA; ISS
